# LINC00299

Organism: Homo sapiens
Source: Enrichr library lncHUB lncRNA Co-Expression
Set type: genes whose expression correlates most with the named gene across public RNA-seq samples
Resource: https://amp.pharm.mssm.edu/lnchub/

Genes (100):
- ABCD2 (ATP binding cassette subfamily D member 2)
- ACYP2 (acylphosphatase 2)
- AGT (angiotensinogen)
- ALDOC (aldolase, fructose-bisphosphate C)
- APC (APC regulator of Wnt signaling pathway)
- APC2 (APC regulator of Wnt signaling pathway 2)
- ARHGEF6 (Rac/Cdc42 guanine nucleotide exchange factor 6)
- ASTN1 (astrotactin 1)
- ATP1A2 (ATPase Na+/K+ transporting subunit alpha 2)
- ATP1B2 (ATPase Na+/K+ transporting subunit beta 2)
- ATP2B2 (ATPase plasma membrane Ca2+ transporting 2)
- B3GAT2 (beta-1,3-glucuronyltransferase 2)
- BAALC (BAALC binder of MAP3K1 and KLF4)
- CASTOR3P (CASTOR family member 3, pseudogene)
- CCDC163 (CCDC163 homolog)
- CERS1 (ceramide synthase 1)
- CLIP2 (CAP-Gly domain containing linker protein 2)
- CNGA3 (cyclic nucleotide gated channel subunit alpha 3)
- CST3 (cystatin C)
- CTNNA2 (catenin alpha 2)
- CTNND2 (catenin delta 2)
- CYP46A1 (cytochrome P450 family 46 subfamily A member 1)
- DBX2 (developing brain homeobox 2)
- DCLK2 (doublecortin like kinase 2)
- DENND2A (DENN domain containing 2A)
- DPF3 (double PHD fingers 3)
- DPYSL2 (dihydropyrimidinase like 2)
- DTNA (dystrobrevin alpha)
- ETNPPL (ethanolamine-phosphate phospho-lyase)
- FAM107A (family with sequence similarity 107 member A)
- FEZ1 (fasciculation and elongation protein zeta 1)
- FGF1 (fibroblast growth factor 1)
- FMN2 (formin 2)
- GABBR1 (gamma-aminobutyric acid type B receptor subunit 1)
- GDF1 (growth differentiation factor 1)
- GFAP (glial fibrillary acidic protein)
- GPM6A (glycoprotein M6A)
- GPM6B (glycoprotein M6B)
- GPR37L1 (G protein-coupled receptor 37 like 1)
- GPR75 (G protein-coupled receptor 75)
- GRAMD1B (GRAM domain containing 1B)
- HEPACAM (hepatic and glial cell adhesion molecule)
- HEPN1 (hepatocellular carcinoma, down-regulated 1)
- ID2 (inhibitor of DNA binding 2)
- JAKMIP2 (janus kinase and microtubule interacting protein 2)
- JAM2 (junctional adhesion molecule 2)
- KBTBD11 (kelch repeat and BTB domain containing 11)
- KCNJ10 (potassium inwardly rectifying channel subfamily J member 10)
- LGI1 (leucine rich glioma inactivated 1)
- MAPK4 (mitogen-activated protein kinase 4)
- MAST3 (microtubule associated serine/threonine kinase 3)
- MIR9-1HG (MIR9-1 host gene)
- MLC1 (modulator of VRAC current 1)
- MRO (maestro)
- MT3 (metallothionein 3)
- NACC2 (NACC family member 2)
- NCAN (neurocan)
- NIM1K (NIM1 serine/threonine protein kinase)
- NR2E1 (nuclear receptor subfamily 2 group E member 1)
- NTSR2 (neurotensin receptor 2)
- OGFRL1 (opioid growth factor receptor like 1)
- OLFM2 (olfactomedin 2)
- PAQR6 (progestin and adipoQ receptor family member 6)
- PAX6 (paired box 6)
- PLEKHB1 (pleckstrin homology domain containing B1)
- PNMA2 (PNMA family member 2)
- PNMA8C (PNMA family member 8C)
- PON2 (paraoxonase 2)
- POU3F2 (POU class 3 homeobox 2)
- POU3F4 (POU class 3 homeobox 4)
- PPP2R2B (protein phosphatase 2 regulatory subunit Bbeta)
- PRKCA (protein kinase C alpha)
- PSD2 (pleckstrin and Sec7 domain containing 2)
- QKI (QKI, KH domain containing RNA binding)
- RAB41 (RAB41, member RAS oncogene family)
- RASSF4 (Ras association domain family member 4)
- RFX4 (regulatory factor X4)
- RGMA (repulsive guidance molecule BMP co-receptor a)
- SEPTIN4 (septin 4)
- SEPTIN7 (septin 7)
- SFXN5 (sideroflexin 5)
- SLC1A2 (solute carrier family 1 member 2)
- SLC1A3 (solute carrier family 1 member 3)
- SLC25A18 (solute carrier family 25 member 18)
- SLC25A53 (solute carrier family 25 member 53)
- SLC39A12 (solute carrier family 39 member 12)
- SLC6A1 (solute carrier family 6 member 1)
- SLC6A11 (solute carrier family 6 member 11)
- SLC6A9 (solute carrier family 6 member 9)
- SLCO1C1 (solute carrier organic anion transporter family member 1C1)
- SMOX (spermine oxidase)
- SNN (stannin)
- SYT11 (synaptotagmin 11)
- TMEM229A (transmembrane protein 229A)
- TSC22D4 (TSC22 domain family member 4)
- TTBK1 (tau tubulin kinase 1)
- TTYH1 (tweety family member 1)
- TUBB2B (tubulin beta 2B class IIb)
- VXN (vexin)
- ZDHHC14 (zDHHC palmitoyltransferase 14)
